Organism: Rattus norvegicus
Source: Enrichr library MoTrPAC 2023 (part 2 of 2)
Set type: genes responding to endurance training in rat tissues
Resource: https://motrpac-data.org/

Genes, continued:
LOC134481589, LOC317588, LOC499407, Lonp2, Lonrf1, Loxl1, Loxl2, Loxl3, Loxl4, Lpar1, Lpar3, Lpar6, Lpcat2, Lpgat1, Lpin1, Lpin2, Lpl, Lpo, Lratd1, Lrfn1, Lrg1, Lrif1, Lrig1, Lrig3, Lrp10,
Lrp12, Lrp6, Lrpprc, Lrrc14, Lrrc3b, Lrrc45, Lrrc49, Lrrc55, Lrrc58, Lrrc59, Lrrc8a, Lrrc8e, Lrrk2, Lrrn2, Lrrn4, Lrrn4cl, Lrtm2, Lsm12, Lsp1, Lsr, Lss, Ltb, Ltbp2, Ltbp3, Ltbp4,
Ltbr, Luc7l1, Luc7l2, Lum, Lurap1, Lvrn, Lxn, Ly75, Ly86, Ly9, Lyc2, Lynx1, Lypd6, Lypd8l1, Lypla1, Lypla2, Lyrm4, Lyrm7, Lyve1, Lyz2, Lzts2, Lzts3, M6pr, Maco1, Macrod1,
Macroh2a1, Macroh2a2, Maf1, Maff, Maged1, Maged2, Mageh1, Magel2, Mak16, Mal2, Mall, Mamdc2, Man1a1, Man1b1, Man2a1, Man2b1, Man2b2, Manea, Manf, Maob, Map1b, Map1lc3a, Map1s, Map2, Map2k1,
Map3k20, Map3k5, Map3k7cl, Map3k9, Map4, Map4k1, Map4k2, Map4k4, Map4k5, Map6d1, Map7d1, Map7d2, Map7d3, Mapk13, Mapk8ip2, Mapkapk3, Ebf3, Mapt, Marchf2, Marchf5, Marchf8, Marf1, Mark4, Marveld1, Marveld2,
Masp1, Mast1, Matn4, Matr3, Max, Mb, Mbd1, Mbd4, Mbd6, Mboat2, Mbp, Mc2r, Mcam, Mcat, Mccc1, Mcee, Mcf2l, Mcm8, Mcmbp, Mcoln1, Mcoln2, Mcoln3, Mcpt1l1, Mcts1, Mcu,
Mcur1, Mdfic, Mdh1, Mdh2, Mdm4, Me1, Me2, Me3, Mecom, Mecr, Med11, Med12l, Med19, Med24, Med25, Mef2c, Megf11, Megf8, Megf9, Meis1, Meis2, Meis3, Meox2, Mest, Met,
Metap2, Mettl1, Mettl17, Mettl27, Mettl3, Mex3d, Mfap4, Mfap5, Mff, Mfn2, Mfng, Mfsd11, MFSD14A, Mfsd2a, Mfsd6, Mgarp, Mgat4b, Mgll, Mgmt, Mgp, Mgrn1, Mgst1, Mgst2, Mical1, Mical3,
Micos10, Micu1, Mid1ip1, Mier2, Mier3, Mif4gd, Miga2, Mill1, Mims1, Minar2, Mindy2, Mink1, Misp, Mitf, Mkks, Mkln1, Mknk1, Mknk2, Mkrn2, Mlycd, Mmachc, Mmd, Mmd2, Mme, Mmgt1,
Mmp11, Mmp12, Mmp14, Mmp15, Mmp2, Mmp28, Mmrn1, Mmrn2, Mmut, Mn1, Mnt, Mob1b, Mocs1, Mogat2, Mogs, Mon1b, Morc4, Morf4l2, Morn1, Mospd3, Mov10, Mpc1, Mpc2, Mphosph10, Mphosph8,
Mpi, Mpo, Mpped2, Mpst, Mpzl2, Mrc2, Mre11, Mreg, Mrgprf, Mrgprg, Mroh1, Mrpl1, Mrpl11, Mrpl12, Mrpl15, Mrpl2, Mrpl20, Mrpl35, Mrpl37, Mrpl4, Mrpl42, Mrpl43, Mrpl45, Mrpl47, Mrpl48,
Mrps15, Mrps16, Mrps2, Mrps21, Mrps31, Mrps35, Mrps5, Mrs2, Mrto4, Ms4a1, Ms4a2, Ms4a4c, Ms4a6b, Msantd3, Msh2, Msh5, Msi1, Msln, Msmo1, Msr1, Msra, Msrb1, Msrb3, Mst1, E2f2, Mst1r,
mt-Atp6, mt-Atp8, mt-Co1, mt-Co2, mt-Co3, mt-Cytb, mt-Nd1, mt-Nd2, mt-Nd3, mt-Nd4, mt-Nd4l, mt-Nd5, mt-Nd6, Mt1a, Mta1, Mta3, Mtarc2, Mtarc1, Mtch1, Mtch2, Mterf3, Mterf4, Mtfp1, Mtfr1l, Mthfd1, Mtif2,
Mtmr10, Mtmr14, Mtmr3, Mtmr6, Mtres1, Mturn, Mutyh, Mvp, Mx1, Mx2, Mxd4, Mxra8, Myadm, Mybpc2, Myc, Mycn, Myct1, Myh1, Myh11, Myh14, Myh7b, Myh8, Myl1, Myl6, Myl9,
Mylip, Mylk, Myo16, Myo18a, Myo19, Myo1b, Myo1c, Myo1g, Myo7a, Myo7b, Myoc, Myocd, Myof, Myom1, Myom2, Myom3, Myorg, Myrf, Myrip, Myzap, Mzb1, N4bp2l1, N4bp3, Naa10, Naa15,
Naa50, Naa80, Naaa, Naalad2, Nab1, Nabp1, Nadsyn1, Nagk, Naip6, Nampt, Nap1l1, Naprt, Napsa, Narf, Nars1, Nat8l, Nav1, Nav2, Naxd, Nbas, Nbeal1, Nbeal2, Nbl1, Ncdn, Ncf1,
Nckap1l, Nckap5l, Nckipsd, Ncoa1, Ncoa4, Ndfip1, Ndn, Ndnf, Ndrg2, Ndrg4, Ndufa1, Ndufa10l1, Ndufa11, Ndufa12, Ndufa13, Ndufa2, Ndufa3, Ndufa5, Ndufa6, Ndufa8, Ndufa9, Ndufab1, Ndufaf1, Ndufaf4, Ndufaf8,
Ndufb10, Ndufb11, Ndufb2, Ndufb3, Ndufb4, Ndufb4l4, Ndufb5, Ndufb6, Ndufb7, Ndufb8, Ndufb9, Ndufc1, Ndufc2, Ndufs1, Ndufs2, Ndufs3, Ndufs4, Ndufs5, Ndufs5-ps2, Ndufs6, Ndufs7, Ndufs8, Ndufv1, Ndufv2, Ndufv3,
Neb, Nebl, Nectin1, Nectin2, Nedd9, Nek8, Nenf, Net1, Neu1, Neu2, Neurl1b, Neurl3, NEWGENE_1587253, Nf2, Nfam1, Nfatc4, Nfia, Nfib, Nfrkb, Nfs1, Cbfb, Nfyc, Nherf2, Nherf4, Nhlrc3,
Nhs, Niban1, Niban3, Nid1, Nid2, Ninj1, Nit1, Nit2, Nkain4, Nkd1, Nkd2, Nkiras2, Nktr, Nkx3-1, Nlrc3, Nlrc5, Nlrp6, Nme1, Nme2, Nmnat3, Nmt2, Nmu, Nmur1, Nnt, Noa1,
Nob1, Noc3l, Noct, Nod1, Nol6, Nol9, Nomo1, Nop2, Nop53, Nop56, Nop58, Nos1, Nos2-ps1, Nos3, Notch2, Notch3, Nova1, Npas2, Npat, Npc2, Npdc1, Npepps, Npnt, Npr3, Npy,
Nr0b1, Nr0b2, Nr1d1, Nr1h3, Nr1i3, Nr2f1, Nr2f2, Nr2f6, Nr6a1, Nrde2, Nrg4, Nrip3, Nrp1, Nrp2, Nrros, Nrsn1, Nrtn, Nsg1, Nt5c2, Ntan1, Ntn1, Ntn5, Ntng2, Ntrk1, Ntrk2,
Ntrk3, Nuak1, Nub1, Nubp1, Nucb1, Nucleolin, Nudcd1, NUDT10, Nudt12, Nudt14, Nudt15, Nudt18, Nudt19, Nudt5, Nudt7, Nudt8, Numa1, Nup214, Nup93, Nupr1, Nus1, Nutf2, Nvl, Nxpe1, Nxpe5l1,
Oas1a, Oas1i, Oas2, Oasl, Oasl2, Obsl1, Ociad1, Ocrl, Odad4, Ogdh, Ogdhl, Ogfr, Ogfrl1, Ogn, Olfml1, Olfml2b, Olfml3, Oma1, Omd, Opa1, Ophn1, Oplah, Optc, Or51e1, Or6x1,
Orc4, Orc5, Ormdl3, Os9, Osbpl1a, Osbpl5, Osbpl9, Oscar, Osgep, Osr1, Osr2, Ostc, Otop1, Otub1, Otud1, Oxct1, Oxnad1, Oxr1, P2rx1, P2rx5, P2ry1, P2ry10, P2ry6, P3h1, P4ha1,
P4hb, Pa2g4, Pabir1, Pabpc4, Pacsin1, Pacsin3, Padi2, Padi4, Pafah1b2, Paip1, Paip2, Pak1, Pald1, Palm, Palm2akap2, Pals1, Pam, Pam16, Pamr1, Pank1, Papss2, Paqr3, Paqr4, Paqr5, Paqr7,
Paqr8, Paqr9, Parm1, Parp10, Parp14, Parp8, Parva, Patj, Pax5, Pbk, Pbld1, Pbx4, Pbxip1, Pcbp3, Pcca, Pcdh1, Pcdh10, Pcdh12, Pcdh18, Pcdhb12, Pced1a, Pcgf1, Pck1, Pclo, Pcna,
Pcnx1, Pcnx3, Pcolce, Pcolce2, Pcp4l1, Pcsk1n, Pcsk2, Pcsk6, Pcyox1, Pcyt1a, Pdcd1lg2, Pdcd6ip, Pde2a, Pde3a, Pde3b, Pde4a, Pde4b, Pde4c, Pde4d, Pde4dip, Pde5a, Pdgfb, Pdgfra, Pdgfrb, Pdgfrl,
Pdha1, Pdhb, Pdhx, Pdk1, Pdk2, Pdk4, Pdlim2, Pdlim7, Pdp2, Pdpn, Pds5a, Pdss1, Pdyn, Pdzd2, Peak1, Pear1, Pebp1, Pecr, Peds1, Pef1, Peli1, Pelo, Penk, Per3, Perm1,
Pet100, Pex1, Pex11a, Pex13, Pex19, Pex6, Pfdn6, Pfkfb1, Pfkfb2, Pfkfb3, Pfkfb4, Pfkl, Pfkm, Pfkp, Pgap2, Pgap4, Pgf, Pgk1, Pgm1, Pgm2, Pgm2l1, Pgm5, Pgpep1, Pgrmc1, Phactr2,
Phc1, Phf1, Phf13, Phf21a, Phf5a, Phf6, Phgdh, Phkb, Phkg1, Phkg2, Phlda3, Phldb1, Phlpp1, Phospho1, Phyh, Pi16, Picalm, Piezo1, Piezo2, Pigg, Pigq, Pigu, Pik3c2a, Pik3c2b, Pik3cg,
Pik3r2, Pim2, Pim3, Pink1, Pir, Pitpnb, Pitrm1, Pkdcc, Pkdrej, Pkhd1l1, Pkia, Pkm, Pkn1, Pkn2, Pkn3, Pkp1, Pkp4, Pla2g12a, Pla2g15, Pla2g4a, Pla2g4b, Pla2g7, Plaa, Plaat1, Plaat3,
Plac8, Plac9, Plagl1, Plat, Plbd2, Plcb4, Plcd1, Plce1, Plcg2, Pld2, Plekhb2, Plekhf1, Plekhg2, Plekhh3, Plet1, Plin1, Plin4, Plin5, Plk2, Pllp, Plod1, Plod2, Plod3, Plp2, Plpp1,
Plpp3, Plpp6, Plppr2, Pls3, Pltp, Plxdc2, Plxnb1, Plxnb2, Plxnc1, Plxnd1, Pm20d2, Pmepa1, Pml, Pmm1, Pnkd, Pnkp, Pnma8b, Pno1, Pnoc, Pnp, Pnpla2, Pnpla3, Pnpla7, Pnpla8, Pnpo,
Poc1b, Podnl1, Pc, Podxl, Poglut3, Pold1, Poldip2, Polk, Polq, Polr1c, Polr1g, Polr2a, Polr2b, Polr2k, Polr3b, Polr3k, Pomc, Pomgnt1, Pon1, Pon2, Pop4, Popdc2, Postn, Pou2af1, Pou2f2, Pou6f1,
Pp2d1, Ppa2, Ppara, Pparg, Ppargc1a, Ppargc1b, Ppcs, Ppfibp2, Ppia, Ppial4d, Ppic, Ppif, Ppil2, Ppl, Ppm1a, Ppm1k, Ppm1l, Ppm1m, Ppme1, Ppp1cb, Ppp1r13b, Ppp1r14b, Ppp1r15b, Ppp1r1a, Ppp1r2,
Ppp1r26, Ppp1r36, Ppp1r3b, Ppp1r3c, Ppp2r1a, Ppp2r1b, Ppp2r2c, Ppp2r5a, Ppp3cb, Ppp4r2, Ppp4r3a, Ppp4r3b, Pprc1, Pptc7, Pqbp1, Prag1, Prcp, Prdm16, Prdm8, Prdx1, Prdx3, Prdx5, Prelid3b, Prelp, Prep,
Prepl, Prex2, Prg4, Prickle4, Prkaa1, Prkaa2, Prkaca, Prkacb, Prkag2, Prkar2b, Prkcb, Prkcz, Prkd1, Prkra, Prlr, Prmt2, Prmt3, Prmt5, Prmt9, Prnp, Procr, Prodh1, Prom1, Prom2, Pros1,
Prpf18, Prpf31, Prpf4, Prpf40a, Prph, Prr15, Prr32, Prr36, Prrc2a, Prrg1, Prrg4, Prrt1, Prss12, Prss23, Prtfdc1, Prune2, Prxl2b, Psat1, Psd, Psd3, Psd4, Psenen, Psmb6, Psmb8, Psmb9,
Psmc4, Psmc6, Psmd12, Psmd8, Psph, Pstk, Ptcd3, Ptch1, Ptch2, Ptdss1, Ptdss2, Pten, Ptger3, Ptger4, Ptges3, Ptgfr, Ptgfrn, Ptgir, Ptgr2, Ptgr3, Ptgs2, Pth1r, Ptn, Ptov1, Ptp4a1,
Ptp4a2, Ptp4a3, Ptpa, Ptpdc1, Ptpn12, Ptpn14, Ptpn22, Ptpn4, Ptpn6, Ptpn7, Ptpn9, Ptprc, Ptprcap, Ptprd, Ptprm, Ptprn, Ptprn2, Ptprr, Ptprt, Pttg1ip, Pum3l1, Pwwp3b, Pxdc1, Pxdn, Pxmp2,
Pycard, Pygl, Pyroxd2, Pyurf, Pzp2, Qki, Qpctl, Qrfpr, Qrsl1, Qser1, Qsox1, R3hdm4, Rab11a, Rab11fip5, Rab13, Rab14, Rab15, Rab18, Rab1a, Rab29, Rab31, Rab38, Rab39a, Rab3b, Rab3gap2,
Rab3il1, Rab3ip, Rab43, Rab4a, Rab7b, Rab8b, Rabac1, Rabep2, Rabgap1l, Rabggtb, Rac2, Rad23b, Rad9a, Radil, Rai2, Ralbp1, Ralgapa2, Ramp2, Ran, Ranbp9, Rangap1, Rap1a, Rap1gap, Rap1gds1, Rapgef1,
Rapgef3, Rarg, Rarres2, Rasa3, Rasa4, Rasal3, Rasd1, Rasgrf1, Rasgrp1, Rasgrp2, Rasip1, Rasl11a, Rasl12, Rassf10, Rassf2, Rassf4, Rassf6, Rassf9, Rb1, Rb1cc1, Rbck1, Rbfa, Rbm12b, Rbm14, Rbm17,
Rbm19, Rbm34, Rbm39, Rbm42, Rbm47, Rbms1, Rbp1, Rbp4, Rbp7, Rbpms2, Rbsn, Rc3h1, Rcan2, Rcbtb1, Rcbtb2, Rcl1, RCOR2L1, Rcor3, Rdh11, Rdh16, Rec8, Reep2, Reep3, Reep6, Rell2,
Rere, Rergl, Resp18, Retn, Retreg1, Retreg2, Retsat, Rex2l3, Rfc4, Rfc5, Rfk, Rflna, Rflnb, Rftn1, RGD1559575, Rgma, Rgs14, Rgs2, Rgs3, Rgs4, Rgs5, Rgs7, Rgs9bp, Rhbdl3, Rheb,
Rhobtb3, Rhof, Rhoh, Rhoq, Rhot1, Ric3, Ric8a, Rida, Rif1, Rig1, Rimklb, Rims2, Rin2, Ripor2, Rit2, Rita1, Rmdn1, Rmdn2, Rmdn3, Rmnd1, Rmnd5b, Rnase11, Rnase2, Rnaset2, Rnf125,
Rnf128, Rnf144a, Rnf144b, Rnf157, Rnf167, Rnf168, Rnf181, Rnf187, Rnf208, Rnf213, Rnf32, Rnf4, Rnf7, Rnh1, Rnpep, Ro60, Robo4, Rock1, Rogdi, Ror1, Ror2, Rorb, Rpe, Rph3al, Rpia,
Rpl10, Rplp1l3, Rplp2, Rplp2l2, Rpn1, Rprml, Rps26l5, Rps6, Rps6kb1, Rpusd1, Rragc, Rrbp1, Rrm2, Rrm2l1, Rrp36, Rrp9, Rsad2, Rspo1, Rspo3, RT1-A1, RT1-A2, RT1-Ba, RT1-Bb, RT1-CE10, RT1-CE16,
RT1-CE4, RT1-CE5, RT1-CE7, RT1-Da, RT1-Db1, RT1-DMb, RT1-DOa, RT1-DOb, RT1-M2, RT1-M3-1, RT1-S3, RT1-T24-3, RT1-T24-4, Rtf1, Rtl6, Rtl8a, Rtl9, Rtn3, Rtn4, Rtn4ip1, Rtp4, Rubcn, Rufy1, Rufy3, Rufy4,
Rundc3a, Rxfp1, Rxra, Rxrg, Rybp, Ryk, Ryr2, Ryr3, S100a11, S100a16, S100a3, S100a9, S100b, S1pr3, S1pr4, Sack1d, Sacm1l, Samd11, Samd8, Samm50, Sap18-ps1, Sars2, Sash3, Sat1, Sat2,
Satb1, Sbno2, Sc5d, Scamp1, Scamp4, Scap, Scara5, Scarb1, Scarb2, Scarf2, Scd, Scd2, Scd3, Scg3, Scg5, Scgb1c1, Sclt1, Scly, Scn1b, Scn4b, Scn8a, Scp2, Scpep1, Scube1, Scx,
Sdc3, Sdf2, Sdf4, Sdha, Sdhaf1, Sdhaf2, Sdhb, Sdhc, Sdhd, Sdr39u1, Sec23b, Sec24d, Sec31b, Sec61a1, Sec61b, Sectm1a, Sel1l3, Selenbp1, Selenop, Sell, Selplg, Sema3c, Sema3f, Sema3g, Sema5a,
Sema6b, Senp1, Senp6, Septin1, Septin6, Septin7, Septin8, Septin9, Serinc3, Serp1, Serpina1, Serpina11, Serpina3l, Serpinb6b, Serpine1, Serpinf1, Serping1, Serpinh1, Serpini1, Sertad2, Sertad3, Sesn2, Setbp1, Setd1a, Setd1b,
Sez6l, Sez6l2, Sf3a1, Sf3b1, Sf3b2, Sf3b5, Sfrp1, Sfrp4, Sft2d1, Sft2d2, Psap, Sfxn1, Sfxn2, Sfxn3, Sfxn5, Sgca, Sgcb, Sgce, Sgcg, Sgpl1, Sgsm3, Sh2b2, Sh2d1b, Sh2d4a, Sh3bgrl,
Sh3bgrl3, Sh3bp1, Sh3bp2, Sh3bp4, Sh3glb1, Sh3glb2, Sh3kbp1, Sh3pxd2a, Shank3, Sharpin, Shc1, Shc2, Shd, Shfl, Shisa3, Shisa5, Shmt2, Shroom4, Sidt2, Siglec1, Siglecg, Sik2, Sirt2, Sirt7, Six1,
Six4, Skap2, Skic2, Skp1, Sla, Slamf1, Slamf6, Slamf7, Slc10a3, Slc11a1, Slc11a2, Slc12a2, Slc12a4, Slc12a7, Slc14a2, Slc16a1, Slc16a11, Slc16a12, Slc16a14, Slc16a2, Slc16a7, Vat1, Slc18a2, Slc19a1, Slc19a2,
Slc1a3, Slc1a5, Slc1a7, Slc22a23, Slc22a3, Slc23a2, Slc24a3, Slc24a4, Slc25a1, Slc25a11, Slc25a15, Slc25a19, Slc25a20, Slc25a22, Slc25a28, Slc25a3, Slc25a32, Slc25a33, Slc25a35, Slc25a4, Slc25a42, Slc25a45, Slc25a46, Slc25a5, Slc25a51,
Slc26a10, Slc26a3, Slc26a4, Slc27a1, Slc27a2, Slc27a3, Slc27a4, Slc28a2, Slc29a1, Slc29a2, Slc2a10, Slc2a12, Slc2a13, Slc2a4, Slc30a3, Slc32a1, Slc35a4, Slc35d3, Slc36a2, Slc37a1, Slc38a10, Slc38a11, Slc38a3, Slc39a11, Slc39a4,
Slc39a8, Slc3a1, Slc3a2, Slc40a1, Ca1, Slc41a2, Slc41a3, Slc43a1, Slc44a1, Slc45a4, Slc46a3, Slc49a4, Slc4a1, Slc4a11, Slc4a2, Slc4a3, Slc4a4, Slc4a5, Slc4a7, Slc50a1, Slc5a7, Slc60a1, Slc66a3, Slc68a1, Slc6a13, Slc6a19, Slc6a2,
Slc6a5, Slc7a15, Slc7a2, Slc7a4, Slc7a6, Slc8a1, Slc8a3, Slc9a3, Slc9a5, Slco2b1, Slfn4, Slfn5, Slfn9, Slirp, Slit1, Slit2, Slit3, Slmap, Slpi, Slx1b, Slx4, Smad9, Smarca1, Smarca2, Smarca4,
Smarcd1, Smarcd2, Smarcd3, Smim19, Smo, Smoc1, Smoc2, Smpdl3a, Smptb, Sms, Snapin, Sncg, Snd1, Snn, Snrk, Snrnp200, Snrnp70, Snu13, Snupn, Snx1, Snx11, Snx12, Snx14, Snx20, Snx21,
Snx3, Snx33, Snx9, Sobp, Socs2, Sod1, Sorbs1, Sorbs2, Sorbs3, Sorcs2, Sort1, Sox12, Sox17, Sox5, Sox6, Sox7, Sp1, Sp110, Sp3, Sp4, Spag1, Spag4, Spag8, Sparc, Sparcl1,
Spart, Spata6l, Spats2l, Spcs1, Spcs2, Spcs3, Spetex2l2, Spg21, Spg7, Sphk1, Spib, Spic, Spint2, Spmip11, Spns1, Spon2, Spout1, Sppl3, Spred1, Spred2, Spring1, Sprn, Spry2, Spsb3, Sptbn5,
Spty2d1, Sqle, Sqstm1, Srcin1, Srd5a1, Srebf1, Srebf2, Srf, Srl, Srms, Srp54a, Srpra, Srpx, Srsf10, Srsf5, Ssb, Ssbp3, Ssbp4, Ssh3, Ssna1, Ssr3, Ssrp1, Sstr2, Sstr3, St3gal2,
St3gal3, St3gal4, St6galnac3, St6galnac6, St8sia3, St8sia4, Stam, Stap1, Stard10, Stard5, Stard7, Stard8, Stat2, Stat4, Stat5a, Stbd1, Steap2, Steap3, Steap4, Stim1, Stimate, Sting1, Stip1, Stk11ip, Stk16,
Stk17b, Stk25, Stk3, Stk39, Stom, Stoml1, Ston1, Stpg1, Strada, Strap, Sts, Stx11, Stx3, Stx7, Stxbp3, Sucla2, Suclg1, Suco, Sulf1, Sult1a1, Sult1d1, Dst, Sult2b1, Sumf2, Sumo1,
Sumo3, Sun2, Suox, Supt5h, Supv3l1, Surf1, Surf4, Susd2, Susd5, Sv2c, Svep1, Svil, Svs5, Swi5, Swt1, Syap1, Syce1l, Sycp3, Syde1, Syk, Syn1, Syn2, Syncrip, Syngr2, Synj2,
Synj2bp, Synpo, Synpo2, Syp, Sypl1, Syt1, Syt11, Syt17, Syt3, Syt7, Sytl1, Sytl2, Sytl5, Szrd1, Taco1, Tacr1, Tacr3, Taf11l1, Taf13, Taf1d, Taf6l, Tagln2, Tal1, Taldo1, Tamm41,
Tango2, Taok1, Tap1, Tapbp, Tapbpl, Tars1, Tars3, Tatdn2, Tbata, Tbc1d1, Tbc1d10c, Tbc1d14, Tbc1d5, Tbkbp1, Tbl1x, Tbrg4, Tbx18, Tbx5, Tc2n, Tcaf1, Tcaim, Tcea1, Tceal1, Tceal9, Tcf15,
Tcf21, Tcf23, Tcf25, Tcf7, Tcf7l1, Tcf7l2, Tchh, Tchp, Tcirg1, Tcn2, Tcp1, Tcta, Tctn1, Tdp2, Tdrd1, Tdrd9, Tdrkh, Tdrp, Tead4, Tecpr1, Tecr, Tedc1, Telo2, Tenm4, Tent4b,
Tes, Tet3, Tex264, Tfb2m, Tfeb, Tfg, Tfpi, Tfrc, Tgfbi, Tgfbr2, Tgfbr3, Tgfbrap1, Tgm2, Thap12, Thbd, Thbs2, Them4, Them7, Thpol1, Thra, Thrb, Thrsp, Thsd1, Thsd7b, Thtpa,
Cd7, Thy1, Thyn1, Tie1, Timd4, Timm17a, Timm21, Timm23-ps8, Timm44, Timm50, Timm8b, Timp2, Timp4, Tinagl1, Tiparp, Tjap1, Tjp1, Tjp2, Tk2, Tkfc, Tkt, Tlcd3b, Tle2, Tle3, Tlk2, Tlr12,
Tlr2, Tlr3, Tm2d2, Tm4sf1, Tm6sf1, Tm6sf2, Tm9sf3, Tmbim1, Tmbim6, Tmc6, Tmc7, Tmc8, Tmcc1, Tmcc3, Tmco4, Tmco6, Tmed1, Tmed3, Tmed4, Tmed5, Tmed7, Tmeff1, Tmem109, Tmem11, Tmem120a,
Tmem120b, Tmem126a, Tmem127, Tmem130, Tmem132e, Tmem134, Tmem140, Tmem143, Tmem14c, Tmem150a, Tmem150b, Tmem150c, Tmem151a, Tmem158, Tmem164, Tmem170b, Tmem171, Tmem176a, Tmem178a, Tmem179, Tmem181, Tmem182, Tmem209, Tmem216, Tmem222,
Tmem229a, Tmem242, Tmem250, Tmem252, Tmem259, Tmem273, Tmem33, Tmem35a, Tmem38b, Tmem47, Tmem59, Tmem59l, Tmem64, Tmem69, Tmem70, Tmem79, Tmem86a, Tmem98, Tmod1, Tmprss11d, Tmsb10-ps6, Tmsb4x, Tmt1a, Tmtc4, Tmx1,
Tnfaip2, Tnfaip3, Tnfaip8, Tnfrsf11b, Tnfrsf12a, Tnfrsf14, Tnfrsf1b, Tnfrsf8, Tnfrsf9, Tnfsf13, Tnfsf13b, Tnip1, Tnks2, Tnn, Tnni3, Tns1, Tns3, Tob2, Toe1, Togaram2, Tom1l1, Tomm22, Tomm34, Tomm40l, Tomm70,
Top1, Top3a, Tor3a, Tp53i13, Tp53inp2, Tpcn1, Tpi1, Tpm2, Tpm3, Tpm4, Tpmt, Tpp2, Tppp, Tppp3, Tpra1, Tprg1l, Tpsab1, Tpsb2, Tra2b, Tradd, Traf3ip3, Trafd1, Trak1, Trap1, Trappc13,
Trarg1, Trat1, Trem3, Trhde, Trib2, Trim14, Trim16, Trim26, Trim28, Trim3, Trim30c, Trim59, Trim63, Trim67, Trim7, Trio, Trip11, Trit1, Trmt112, Trmt6, Trmt9b, Trnt1, Trpc1, Trpm2, Trpm4,
Trpv2, Trpv4, Trpv6, Tsc22d2, Tsc22d3, Tshr, Tshz1, Tshz2, Tsku, Tsn, Tspan12, Tspan13, Tspan14, Tspan17, Tspan18, Tspan33, Tspan5, Tspan8, Tsr1, Ttbk2, Ttc3, Ttc38, Ttc39c, Ttc7a, Ttc7b,
Ttc8, Tti1, Ttll12, Ttll6, Ttpa, Ttyh3, Tub, Tuba1b, Tuba4a, Tuba8, Tubb2a, Tubb3, Tubb4b, Tubb5, Tubb6, Tubg1, Tubgcp2, Tubgcp3, Tufm, Tug1, Tulp4, Twist1, Txndc16, Txndc9, Txnrd1,
Txnrd3, U2af1l4, U2af2, Uap1l1, Uba5, Uba52, Ubac1, Ubald1, Ubap2l, Ubash3a, Ubash3b, Ubb, Ubd, Ube2a, Ube2d2, Ube2d3, Ube2g1, Ube2g2, Ube2u, Ube2v2, Ube3a, Ube3c, Ube4b, Ubp1, Ubqln2,
Ubr5, Uchl1, Uchl3, Uck2, Ucp1, Ucp2, Ucp3, Ufl1, Ugp2, Uhrf2, Ulk4, Umodl1, Unc45a, Unc5b, Unc5c, Unc5d, Unc80, Upk1b, Upk3b, Uqcc1, Uqcc6, Uqcr10, Uqcr11, Uqcrb, Uqcrc1,
Uqcrc2, Uqcrfs1, Uqcrh, Uqcrq, Urb1, Ushbp1, Usp11, Usp13, Usp14, Usp15, Usp18, Usp22, Usp45, Usp53, Usp54, Usp9x, Ust, Utp11, Utp20, Utrn, Uts2, Uxs1, Vapa, Vasn, Vat1l,
Vav1, Vcan, Vcf1, Vdac2, Vdac3, Vegfb, Vegfc, Vegfd, Vgf, Vgll3, Vgll4, Vill, Vim, Vit, Vkorc1l1, Vldlr, Vmp1, Vnn1, Vom1r82, Vom2r44, Vom2r53, Vopp1, Vps11, Vps13a, Vps16,
Vps28, Vps35, Vps36, Vps37c, Vps52, Vps54, Vps72, Vps9d1, Vsig10, Vsig4, Vsnl1, Vstm2l, Vstm4, Vtn, Vwa3b, Vwa5a, Vwa8, Vwf, Wars2, Wasf1, Washc1, Washc2c, Wasl, Wbp1, Wdfy4,
Wdhd1, Wdpcp, Wdr11, Wdr12, Wdr18, Wdr24, Wdr43, Wdr46, Wdr62, Wdr77, Wdr91, Wdr93, Wfdc1, Wfdc21, Wipf1, Wipf3, Wls, Wnk2, Wnk4, Wnt11, Wnt2b, Wnt4, Wscd1, Wwp2, Xaf1,
Xbp1, Xkr4, Xkrx, Xpc, Xpnpep2, Xpr1, Xrcc6, Xylb, Xylt2, Yaf2, Yars1, Ybx1, Ybx1-ps3, Ybx1l1, Ybx2, Ybx3, Yipf1, Yipf2, Yipf4, Yipf6, Ykt6, Ypel3, Ythdf2, Ywhae, Ywhag,
Ywhaq, Zbtb10, Zbtb16, Zbtb25, Zbtb35, Zbtb4, Zbtb7b, Zbtb8os, Zc3h10, Zc3h12d, Zc3h15, Zcchc24, Zdhhc1, Zdhhc12, Zdhhc20, Zdhhc22, Zfand5, Zfand6, Zfhx2, Zfp106, Zfp160, Zfp182, Zfp202, Zfp217, Zfp260,
Zfp28, Zfp282, Zfp292, Zfp335, Zfp366, Zfp367, Zfp36l2, Zfp385a, Zfp385b, Zfp385c, Zfp386, Zfp423, Zfp444, Zfp46, Zfp462, Zfp483, Zfp503, Zfp518a, Zfp52, Zfp526, Zfp534l1, Zfp606, Zfp608, Zfp61, Zfp612,
Zfp638, Zfp655, Zfp7, Zfp703, Zfp706, Zfp709l1, Zfp77, Zfp839, Zfp91, Zfp945, Zfpm2, Zfr, Zfr2, Zfta, Zfyve1, Zim1, Zmat5, Zmpste24, Zmym3, Znf768, Znf845l-ps1, Znfx1, Zscan26, Zswim5, Zzef1

Gene list: T60-Adrenal Consensus
